GO term: positive regulation of feeding behavior
Species: Xenopus laevis
Database: Gene Ontology annotations
Description: Any process that activates or increases the frequency, rate or extent of feeding behavior.
Identifier: GO:2000253
Synonyms: positive regulation of behavioral response to food; positive regulation of behavioural response to food; positive regulation of feeding behaviour
Parent terms: is a positive regulation of behavior; is a regulation of feeding behavior
Regulates: positively regulates feeding behavior
Aspect: biological process
Evidence codes: ISS sequence or structural similarity

Genes annotated directly (1):
- cfap20.S (cilia and flagella associated protein 20 S homeolog): acts upstream of or within, ISS
